lysosomal proton-transporting V-type ATPase complex
Homo sapiens, Gene Ontology annotations

A proton-transporting two-sector ATPase complex found in the lysosomal membrane, where it acts as a proton pump to mediate acidification of the lysosomal lumen.

Identifier: GO:0046611
Synonyms: lysosomal hydrogen-translocating V-type ATPase complex
Parent terms: is a vacuolar proton-transporting V-type ATPase complex; part of lysosomal membrane
Aspect: cellular component
Evidence codes: IDA direct assay; IEA electronic annotation

Genes annotated directly (7):
- ATP6V1D (ATPase H+ transporting V1 subunit D): part of, IDA PMID:22053050
- SPAAR (small regulatory polypeptide of amino acid response): colocalizes with, IDA PMID:28024296
- ATP6V1E1 (ATPase H+ transporting V1 subunit E1): part of, IDA PMID:22053050
- ATP6AP1 (ATPase H+ transporting accessory protein 1): part of, IDA PMID:22053050; IEA
- ATP6V0D1 (ATPase H+ transporting V0 subunit d1): part of, IDA PMID:22053050
- ATP6V1A (ATPase H+ transporting V1 subunit A): part of, IDA PMID:22053050; IDA PMID:33065002
- ATP6V0C (ATPase H+ transporting V0 subunit c): part of, IDA PMID:22053050
